# PMC9414743-NIHMS1797327-supplement-6.xlsx-Integrated topRank ARPC up-TF

Organism: Homo sapiens
Source: Enrichr library Rummagene signatures
Set type: gene sets mined from supplementary tables of open-access papers
Resource: https://rummagene.com/

Labelled up (1336):
ADNP, ADNP2, AEBP1, AEBP2, AHCTF1, AHDC1, AHR, AHRR, AIRE, AKAP8, AKAP8L, AKNA, ALX1, ALX3, ALX4, ANKZF1, AR, ARHGAP35, ARID2, ARID3A, ARID3B, ARID3C, ARID5A, ARID5B, ARNT,
ARNT2, ARX, ASCL1, ASCL2, ASCL3, ASCL4, ASCL5, ASH1L, ATF1, ATF2, ATF3, ATF4, ATF5, ATF6, ATF6B, ATF7, ATMIN, ATOH1, ATOH7, ATOH8, BACH1, BACH2, BARHL1, BARHL2, BARX1,
BARX2, BATF, BATF2, BATF3, BAZ2A, BAZ2B, BBX, BCL11A, BCL11B, BCL6, BCL6B, BHLHA15, BHLHA9, BHLHE22, BHLHE23, BHLHE40, BHLHE41, BMAL1, BMAL2, BNC1, BNC2, BORCS8-MEF2B, BPTF, BRF2, BSX,
CAMTA1, CAMTA2, CARF, CASZ1, CBX2, CC2D1A, CCDC169-SOHLH2, CCDC17, CDC5L, CDX1, CDX2, CDX4, CEBPA, CEBPB, CEBPD, CEBPE, CEBPG, CEBPZ, CENPA, CENPB, CENPS, CENPS-CORT, CENPT, CENPX, CGGBP1,
CHAMP1, CHCHD3, CIC, CLOCK, CPEB1, CPXCR1, CREB1, CREB3, CREB3L1, CREB3L2, CREB3L3, CREB3L4, CREB5, CREBL2, CREBZF, CREM, CRX, CSRNP1, CSRNP2, CSRNP3, CTCF, CTCFL, CUX1, CUX2, CXXC1,
CXXC4, CXXC5, DACH1, DACH2, DBP, DBX1, DBX2, DDIT3, DEAF1, DLX1, DLX2, DLX3, DLX4, DLX5, DLX6, DMBX1, DMRT1, DMRT2, DMRT3, DMRTA1, DMRTA2, DMRTB1, DMRTC2, DMTF1, DNMT1,
DNTTIP1, DOT1L, DPF1, DPF3, DR1, DRAP1, DRGX, DZIP1, E2F1, E2F2, E2F3, E2F4, E2F5, E2F6, E2F7, E2F8, E4F1, EBF1, EBF2, EBF3, EBF4, EEA1, EGR1, EGR2, EGR3,
EGR4, EHF, ELF1, ELF2, ELF3, ELF4, ELF5, ELK1, ELK3, ELK4, EMX1, EMX2, EN1, EN2, EOMES, EPAS1, ERF, ERG, ESR1, ESR2, ESRRA, ESRRB, ESRRG, ESX1, ETS1,
ETS2, ETV1, ETV2, ETV3, ETV3L, ETV4, ETV5, ETV6, EVX1, EVX2, FAM170A, FBXL19, FERD3L, FEV, FEZF1, FEZF2, FIGLA, FIZ1, FLI1, FLYWCH1, FOS, FOSB, FOSL1, FOSL2, FOXA1,
FOXA2, FOXA3, FOXB1, FOXB2, FOXC1, FOXC2, FOXD1, FOXD2, FOXD3, FOXD4, FOXD4L1, FOXD4L3, FOXD4L4, FOXD4L5, FOXD4L6, FOXE1, FOXE3, FOXF1, FOXF2, FOXG1, FOXH1, FOXI1, FOXI2, FOXI3, FOXJ1,
FOXJ2, FOXJ3, FOXK1, FOXK2, FOXL1, FOXL2, FOXM1, FOXN1, FOXN2, FOXN3, FOXN4, FOXO1, FOXO3, FOXO4, FOXO6, FOXP1, FOXP2, FOXP3, FOXP4, FOXQ1, FOXR1, FOXR2, FOXS1, GABPA, GATA1,
GATA2, GATA3, GATA4, GATA5, GATA6, GATAD2A, GATAD2B, GBX1, GBX2, GCM1, GCM2, GFI1, GFI1B, GLI1, GLI2, GLI3, GLIS1, GLIS2, GLIS3, GLMP, GLYR1, GMEB1, GMEB2, GPBP1, GPBP1L1,
GRHL1, GRHL2, GRHL3, GSC, GSC2, GSX1, GSX2, GTF2B, GTF2I, GTF2IRD1, GTF2IRD2, GTF2IRD2B, GTF3A, GZF1, HAND1, HAND2, HBP1, HDX, HELT, HES1, HES2, HES3, HES5, HES6, HES7,
HESX1, HEY1, HEY2, HEYL, HHEX, HIC1, HIC2, HIF1A, HIF3A, HINFP, HIVEP1, HIVEP2, HIVEP3, HLF, HLX, HMBOX1, HMG20A, HMG20B, HMGA1, HMGA2, HMGN3, HMX1, HMX2, HMX3, HNF1A,
HNF1B, HNF4A, HNF4G, HOMEZ, HOXA1, HOXA10, HOXA11, HOXA13, HOXA2, HOXA3, HOXA4, HOXA5, HOXA6, HOXA7, HOXA9, HOXB1, HOXB13, HOXB2, HOXB3, HOXB4, HOXB5, HOXB6, HOXB7, HOXB8, HOXB9,
HOXC10, HOXC11, HOXC12, HOXC13, HOXC4, HOXC5, HOXC6, HOXC8, HOXC9, HOXD1, HOXD10, HOXD11, HOXD12, HOXD13, HOXD3, HOXD4, HOXD8, HOXD9, HSF1, HSF2, HSF4, HSF5, HSFY1, HSFY2, IKZF1,
IKZF2, IKZF3, IKZF4, IKZF5, INSM1, INSM2, IRF1, IRF2, IRF3, IRF4, IRF5, IRF6, IRF7, IRF8, IRF9, IRX1, IRX2, IRX3, IRX4, IRX5, IRX6, ISL1, ISL2, ISX, JAZF1,
JDP2, JRK, JRKL, JUN, JUNB, JUND, KAT7, KCMF1, KCNIP3, KDM2A, KDM2B, KDM5B, KIN, KLF1, KLF10, KLF11, KLF12, KLF13, KLF14, KLF15, KLF16, KLF17, KLF2, KLF3, KLF4,
KLF5, KLF6, KLF7, KLF8, KLF9, KMT2A, KMT2B, L3MBTL1, L3MBTL3, L3MBTL4, LBX1, LBX2, LCOR, LCORL, LEF1, LHX1, LHX2, LHX3, LHX4, LHX5, LHX6, LHX8, LHX9, LIN28A, LIN28B,
LIN54, LMX1A, LMX1B, LTF, LYL1, MAF, MAFA, MAFB, MAFF, MAFG, MAFK, MAX, MAZ, MBD1, MBD2, MBD3, MBD4, MBD6, MBNL2, MECOM, MECP2, MEF2A, MEF2B, MEF2C, MEF2D,
MEIS1, MEIS2, MEIS3, MEIS3P1, MEIS3P2, MEOX1, MEOX2, MESP1, MESP2, MGA, MITF, MIXL1, MKX, MLX, MLXIP, MLXIPL, MNT, MNX1, MSANTD1, MSANTD3, MSANTD4, MSC, MSGN1, MSX1, MSX2,
MTERF1, MTERF2, MTERF3, MTERF4, MTF1, MTF2, MTHFS, MXD1, MXD3, MXD4, MXI1, MYB, MYBL1, MYBL2, MYCL, MYCLP1, MYCN, MYF5, MYF6, MYNN, MYOD1, MYOG, MYPOP, MYRF, MYRFL,
MYSM1, MYT1, MYT1L, MZF1, NACC2, NAIF1, NANOG, NANOGP1, NANOGP8, NCOA1, NCOA2, NCOA3, NEUROD1, NEUROD2, NEUROD4, NEUROD6, NEUROG1, NEUROG2, NEUROG3, NFAT5, NFATC1, NFATC2, NFATC3, NFATC4, NFE2,
NFE2L1, NFE2L2, NFE2L3, NFIA, NFIB, NFIC, NFIL3, NFIX, NFKB1, NFKB2, NFX1, NFXL1, NFYA, NFYB, NFYC, NHLH1, NHLH2, NKRF, NME1-NME2, NME2, NME2P1, NOBOX, NOTO, NPAS1, NPAS2,
NPAS3, NPAS4, NR0B1, NR1D1, NR1D2, NR1H2, NR1H3, NR1H4, NR1I2, NR1I3, NR2C1, NR2C2, NR2E1, NR2E3, NR2F1, NR2F2, NR2F6, NR3C1, NR3C2, NR4A1, NR4A2, NR4A3, NR5A1, NR5A2, NR6A1,
NRF1, NRL, OLIG1, OLIG2, OLIG3, ONECUT1, ONECUT2, ONECUT3, OSR1, OSR2, OTP, OTX1, OTX2, OVOL1, OVOL2, OVOL3, PA2G4, PATZ1, PAX1, PAX2, PAX3, PAX4, PAX5, PAX6, PAX7,
PAX8, PAX9, PBX1, PBX2, PBX3, PBX4, PCGF2, PCGF6, PDX1, PEG3, PGR, PHF1, PHF20, PHF21A, PHOX2A, PHOX2B, PIN1, PITX1, PITX2, PITX3, PKNOX1, PKNOX2, PLAG1, PLAGL1, PLAGL2,
PLSCR1, POGK, POU1F1, POU2AF1, POU2F1, POU2F2, POU2F3, POU3F1, POU3F2, POU3F3, POU3F4, POU4F1, POU4F2, POU4F3, POU5F1, POU5F1B, POU5F2, POU6F1, POU6F2, PPARA, PPARD, PPARG, PRDM1, PRDM10, PRDM12,
PRDM13, PRDM14, PRDM15, PRDM16, PRDM2, PRDM4, PRDM5, PRDM6, PRDM7, PRDM8, PRDM9, PREB, PRMT3, PROP1, PROX1, PROX2, PRR12, PRRX1, PRRX2, PTF1A, PURA, PURB, PURG, RAG1, RARA,
RARB, RARG, RAX, RBAK, RBCK1, RBPJ, RBPJL, RBSN, REL, RELA, RELB, REPIN1, REST, REXO4, RFX1, RFX2, RFX3, RFX4, RFX5, RFX6, RFX7, RFX8, RHOXF1, RLF, RORA,
RORB, RORC, RREB1, RUNX1, RUNX2, RUNX3, RXRA, RXRB, RXRG, SAFB, SAFB2, SALL1, SALL2, SALL3, SALL4, SATB1, SATB2, SCMH1, SCML4, SCRT1, SCRT2, SCX, SEBOX, SETBP1, SETDB1,
SETDB2, SGSM2, SHOX2, SIM1, SIM2, SIX1, SIX2, SIX3, SIX4, SIX5, SIX6, SKI, SKIL, SKOR1, SKOR2, SMAD1, SMAD3, SMAD4, SMAD5, SMAD9, SMYD3, SNAI1, SNAI2, SNAI3, SNAPC2,
SNAPC4, SNAPC5, SOHLH1, SOHLH2, SON, SOX1, SOX10, SOX11, SOX12, SOX13, SOX14, SOX15, SOX17, SOX18, SOX2, SOX21, SOX3, SOX30, SOX4, SOX5, SOX6, SOX7, SOX8, SOX9, SP1,
SP100, SP110, SP140, SP140L, SP2, SP3, SP4, SP5, SP6, SP7, SP8, SP9, SPDEF, SPEN, SPI1, SPIB, SPIC, SPZ1, SRCAP, SREBF1, SREBF2, SRF, SRY, ST18, STAT1,
STAT2, STAT3, STAT4, STAT5A, STAT5B, STAT6, TAL1, TAL2, TBP, TBPL1, TBPL2, TBR1, TBX1, TBX10, TBX15, TBX18, TBX19, TBX2, TBX20, TBX21, TBX22, TBX3, TBX4, TBX5, TBX6,
TBXT, TCF12, TCF15, TCF21, TCF23, TCF24, TCF3, TCF4, TCF7, TCF7L1, TCF7L2, TCFL5, TEAD1, TEAD2, TEAD3, TEAD4, TEF, TERB1, TERF1, TERF2, TET1, TET2, TET3, TFAP2A, TFAP2B,
TFAP2C, TFAP2D, TFAP2E, TFAP4, TFCP2, TFCP2L1, TFDP1, TFDP2, TFDP3, TFE3, TFEB, TFEC, TGIF1, TGIF2, TGIF2LX, TGIF2LY, THAP1, THAP11, THAP12, THAP2, THAP3, THAP4, THAP7, THRA, THRB,
THYN1, TIGD2, TIGD3, TIGD4, TIGD5, TLX1, TLX2, TLX3, TMF1, TOPORS, TP53, TP63, TP73, TRAFD1, TRERF1, TRPS1, TSC22D1, TSHZ1, TSHZ2, TSHZ3, TTF1, TWIST1, TWIST2, UBP1, UNCX,
USF1, USF2, USF3, VAX1, VAX2, VDR, VEZF1, VSX1, VSX2, WIZ, WT1, XBP1, XPA, YBX1, YBX2, YBX3, YY1, YY2, ZBED3, ZBED4, ZBED5, ZBED6, ZBTB1, ZBTB10, ZBTB11,
ZBTB12, ZBTB14, ZBTB16, ZBTB17, ZBTB18, ZBTB2, ZBTB20, ZBTB21, ZBTB22, ZBTB24, ZBTB25, ZBTB26, ZBTB3, ZBTB32, ZBTB33, ZBTB34, ZBTB35, ZBTB37, ZBTB38, ZBTB39, ZBTB4, ZBTB40, ZBTB41, ZBTB42, ZBTB43,
ZBTB44, ZBTB45, ZBTB46, ZBTB47, ZBTB48, ZBTB49, ZBTB5, ZBTB6, ZBTB7A, ZBTB7B, ZBTB7C, ZBTB8A, ZBTB8B, ZBTB9, ZC3H8, ZEB1, ZEB2, ZFAT, ZFHX2, ZFHX3, ZFHX4, ZFP1, ZFP14, ZFP2, ZFP28,
ZFP3, ZFP30, ZFP37, ZFP41, ZFP42, ZFP57, ZFP62, ZFP64, ZFP69, ZFP82, ZFP90, ZFP91, ZFP92, ZFPM1, ZFPM2, ZFX, ZGLP1, ZGPAT, ZHX1, ZHX2, ZHX3, ZIC1, ZIC2, ZIC3, ZIC4,
ZIC5, ZIK1, ZKSCAN1, ZKSCAN2, ZKSCAN3, ZKSCAN4, ZKSCAN5, ZKSCAN7, ZKSCAN8, ZMAT1, ZMAT4, ZNF107, ZNF112, ZNF117, ZNF12, ZNF121, ZNF124, ZNF136, ZNF142, ZNF143, ZNF146, ZNF148, ZNF160, ZNF169, ZNF174,
ZNF18, ZNF180, ZNF182, ZNF184, ZNF189, ZNF2, ZNF202, ZNF205, ZNF207, ZNF208, ZNF212, ZNF213, ZNF217, ZNF219, ZNF22, ZNF221, ZNF23, ZNF235, ZNF236, ZNF239, ZNF24, ZNF248, ZNF25, ZNF250, ZNF251,
ZNF260, ZNF263, ZNF266, ZNF267, ZNF268, ZNF274, ZNF275, ZNF276, ZNF277, ZNF280B, ZNF280C, ZNF280D, ZNF281, ZNF282, ZNF284, ZNF286A, ZNF286B, ZNF287, ZNF292, ZNF296, ZNF3, ZNF316, ZNF317, ZNF318, ZNF319,
ZNF32, ZNF322, ZNF324, ZNF324B, ZNF326, ZNF329, ZNF333, ZNF334, ZNF335, ZNF341, ZNF346, ZNF347, ZNF35, ZNF354A, ZNF354B, ZNF354C, ZNF358, ZNF362, ZNF365, ZNF366, ZNF367, ZNF382, ZNF383, ZNF384, ZNF385A,
ZNF385B, ZNF385C, ZNF394, ZNF395, ZNF397, ZNF398, ZNF407, ZNF408, ZNF410, ZNF414, ZNF418, ZNF419, ZNF420, ZNF423, ZNF426, ZNF428, ZNF429, ZNF431, ZNF436, ZNF438, ZNF444, ZNF445, ZNF446, ZNF449, ZNF45,
ZNF451, ZNF454, ZNF462, ZNF467, ZNF469, ZNF471, ZNF473, ZNF474, ZNF48, ZNF483, ZNF484, ZNF486, ZNF488, ZNF490, ZNF493, ZNF496, ZNF503, ZNF506, ZNF507, ZNF511, ZNF512, ZNF512B, ZNF513, ZNF516, ZNF518A,
ZNF518B, ZNF521, ZNF524, ZNF526, ZNF532, ZNF536, ZNF541, ZNF551, ZNF557, ZNF558, ZNF561, ZNF562, ZNF566, ZNF569, ZNF574, ZNF575, ZNF579, ZNF580, ZNF582, ZNF583, ZNF585A, ZNF585B, ZNF592, ZNF595, ZNF597,
ZNF598, ZNF600, ZNF605, ZNF606, ZNF607, ZNF608, ZNF609, ZNF618, ZNF623, ZNF628, ZNF629, ZNF639, ZNF641, ZNF644, ZNF646, ZNF648, ZNF652, ZNF653, ZNF654, ZNF655, ZNF664, ZNF665, ZNF667, ZNF668, ZNF670,
ZNF672, ZNF679, ZNF683, ZNF687, ZNF688, ZNF689, ZNF691, ZNF692, ZNF696, ZNF697, ZNF7, ZNF703, ZNF704, ZNF706, ZNF707, ZNF708, ZNF709, ZNF710, ZNF711, ZNF716, ZNF718, ZNF722, ZNF726, ZNF728, ZNF729,
ZNF732, ZNF735, ZNF740, ZNF746, ZNF750, ZNF76, ZNF764, ZNF768, ZNF770, ZNF771, ZNF773, ZNF775, ZNF777, ZNF780A, ZNF780B, ZNF784, ZNF786, ZNF787, ZNF790, ZNF791, ZNF8, ZNF800, ZNF804A, ZNF804B, ZNF821,
ZNF827, ZNF830, ZNF831, ZNF836, ZNF841, ZNF846, ZNF852, ZNF853, ZNF865, ZNF878, ZNF879, ZNF880, ZNF90, ZNF91, ZNF99, ZSCAN10, ZSCAN12, ZSCAN18, ZSCAN2, ZSCAN20, ZSCAN21, ZSCAN22, ZSCAN25, ZSCAN26, ZSCAN29,
ZSCAN30, ZSCAN4, ZSCAN5A, ZSCAN5B, ZSCAN5C, ZSCAN5DP, ZUP1, ZXDA, ZXDB, ZXDC, ZZZ3

Study: PMC9414743
